GO term: negative regulation of lymphoid progenitor cell differentiation
Species: Gallus gallus
Database: Gene Ontology annotations
Description: Any process that stops, prevents or reduces the frequency, rate or extent of lymphoid progenitor cell differentiation.
Identifier: GO:1905457
Synonyms: down regulation of lymphoid progenitor cell differentiation; down-regulation of lymphoid progenitor cell differentiation; downregulation of lymphoid progenitor cell differentiation
Parent terms: is a negative regulation of hematopoietic progenitor cell differentiation; is a regulation of lymphoid progenitor cell differentiation
Regulates: negatively regulates lymphoid progenitor cell differentiation
Child terms with annotated genes: negative regulation of pro-B cell differentiation (2)
Aspect: biological process
Evidence codes: IEA electronic annotation

Genes annotated directly (1):
- PCID2 (PCI domain containing 2): involved in, IEA

Further genes annotated to more specific terms (2):
HES1 NOTCH1
